# 2',3'-cyclic-nucleotide 3'-phosphodiesterase activity

Organism: Saccharomyces cerevisiae S288C
Source: Gene Ontology annotations
Aspect: molecular function
Evidence codes: EXP inferred from experiment; IBA biological aspect of ancestor; IDA direct assay; IEA electronic annotation; IMP mutant phenotype

Catalysis of the reaction: nucleoside 2',3'-cyclic phosphate + H2O = nucleoside 2'-phosphate.

Genes annotated directly (2):
- CPD1 (2',3'-cyclic-nucleotide 3'-phosphodiesterase): enables, IDA PMID:10734185; IMP PMID:10734185; EXP PMID:7929175; IEA; 1 more
- TRL1 (tRNA ligase): enables, IDA PMID:6297798

Identifier: GO:0004113
Synonyms: 2',3'-cyclic nucleotide 3'-phosphodiesterase activity
Parent terms: is a cyclic-nucleotide phosphodiesterase activity
